Structure: pontine reticular formation
Species: Mus musculus
Database: Alliance of Genome Resources curated wild-type expression
Identifier: EMAPA:35693
Parent terms: part of brainstem reticular formation
Child terms with annotated genes: median raphe nucleus (14); pontine reticular nucleus (7); paramedian raphe nucleus (1)
Aspect: anatomical structure

Genes expressed here (9):
- Epha5 (Eph receptor A5): (TS28, knock-in reporter) PMID:19326470
- Lingo1 (leucine rich repeat and Ig domain containing 1): (TS27, immunohistochemistry) PMID:18186492
- Nos1 (nitric oxide synthase 1, neuronal): (TS27, immunohistochemistry) PMID:22262671
- Plxna2 (plexin A2): (TS27, RNA in situ) PMID:19063725
- Plxna4 (plexin A4): (TS27, RNA in situ) PMID:19063725
- Pou4f1 (POU domain, class 4, transcription factor 1): (TS27, immunohistochemistry) PMID:11160433
- Ptprd (protein tyrosine phosphatase receptor type D): (TS27, RNA in situ) PMID:27026654
- Sema4f (sema domain, immunoglobulin domain (Ig), TM domain, and short cytoplasmic domain): (TS27, RNA in situ) PMID:21945643
- Sema6a (sema domain, transmembrane domain (TM), and cytoplasmic domain, (semaphorin) 6A): (TS27, RNA in situ) PMID:19063725

Further genes annotated to more specific terms (19):
- Ostf1 (osteoclast stimulating factor 1)
- Clu (clusterin)
- Tnk2 (tyrosine kinase, non-receptor, 2)
- Gjc2 (gap junction protein, gamma 2)
- Fam3c (FAM3 metabolism regulating signaling molecule C)
- Cbln2 (cerebellin 2 precursor protein)
- Scg5 (secretogranin V)
- Ahi1 (Abelson helper integration site 1)
- Manf (mesencephalic astrocyte-derived neurotrophic factor)
- Fos (Fos proto-oncogene, AP-1 transcription factor subunit)
- C1ql1 (complement component 1, q subcomponent-like 1)
- Cited1 (Cbp/p300-interacting transactivator with Glu/Asp-rich carboxy-terminal domain 1)
- Bsg (basigin)
- Cbln1 (cerebellin 1 precursor protein)
- Adam11 (a disintegrin and metallopeptidase domain 11)
- Dmrtb1 (DMRT-like family B with proline-rich C-terminal, 1)
- Cygb (cytoglobin)
- Trerf1 (transcriptional regulating factor 1)
- Hapln4 (hyaluronan and proteoglycan link protein 4)
